# locomotory exploration behavior (GO:0035641)

Organism: Mus musculus
Source: miEAA, GO Annotations indirect mature

microRNAs (33):
mmu-miR-541-5p, mmu-miR-1192, mmu-miR-340-5p, mmu-miR-5133, mmu-miR-712-5p, mmu-miR-143-3p, mmu-miR-223-3p, mmu-miR-758-3p, mmu-miR-205-5p, mmu-miR-3475-3p, mmu-miR-30e-5p, mmu-miR-362-5p, mmu-miR-5114, mmu-miR-301b-3p, mmu-let-7b-5p, mmu-miR-26a-5p, mmu-miR-136-5p, mmu-miR-7b-5p, mmu-miR-495-3p, mmu-miR-741-3p, mmu-miR-190a-5p, mmu-miR-17-5p, mmu-miR-544-3p, mmu-miR-297a-5p, mmu-miR-324-3p,
mmu-miR-124-3p, mmu-miR-1904, mmu-miR-3098-3p, mmu-miR-181a-5p, mmu-miR-9-5p, mmu-miR-24-3p, mmu-miR-145a-5p, mmu-miR-425-5p
